GO term: regulation of hair cycle
Species: Sus scrofa
Database: Gene Ontology annotations
Description: Any process that modulates the frequency, rate or extent of the cyclical phases of growth (anagen), regression (catagen), quiescence (telogen), and shedding (exogen) in the life of a hair.
Identifier: GO:0042634
Parent terms: is a regulation of multicellular organismal process
Regulates: regulates hair cycle
Child terms with annotated genes: positive regulation of hair cycle (2); negative regulation of hair cycle (1); regulation of hair follicle development (11)
Aspect: biological process
Evidence codes: IEA electronic annotation

Genes annotated directly (3):
- CLOCK (clock circadian regulator): involved in, IEA
- NIPBL (NIPBL cohesin loading factor): involved in, IEA
- PER1 (period circadian regulator 1): involved in, IEA

Further genes annotated to more specific terms (14):
CDH3, FERMT1, FOXN1, GAL, HPSE, KRT17, NUMA1, TERT, TGFB2, TNF, TRADD, TRPV3, TSKU, WNT5A
